# Alcohol Myopathy

Organism: Rattus norvegicus
Source: Rat Genome Database disease ontology annotations
Evidence codes: IEP expression pattern

Skeletal muscle dysfunction as a result of alcohol use disorder.

Genes annotated directly (1):
- Atp2a1 (ATPase sarcoplasmic/endoplasmic reticulum Ca2+ transporting 1): IEP PMID:14506614

Identifier: DOID:9009207
Synonyms: Alcoholic myopathic syndrome; alcoholic myopathy; Alcoholic myositis
Parent terms: is a myopathy; is a Alcohol-Related Disorders
